# Embryonic 1 4 Thion Et Al. 2018

Organism: Homo sapiens
Source: Enrichr library MAGNET 2023
Set type: genes differentially expressed in disease samples or models against controls
Resource: https://magnet-winterlab.herokuapp.com/

Genes (762):
AAK1, ABCA4, ABCC1, ABCE1, ABLIM3, ABO, ABR, ACACB, ACAD9, ACCSL, ACOT2, ACR, ACSM1, ACSM3, ACSM4, ACSM5, ACTRT3, ADAD1, ADAM22, ADAMTS14, ADCY1, ADRA1D, ADSS2, AGGF1, AGTRAP,
AKAP4, AKAP7, ALG10B, AMBN, ANK3, ANKMY2, ANKRD1, ANKRD17, ANKRD26, ANO5, APH1B, APOBEC2, APOOL, APPL1, ARHGAP39, ARHGAP6, ARHGEF19, ARHGEF28, ARL2BP, ARMC2, ARSJ, ART1, ARVCF, ASB15, ASB8,
ASCC3, ASIC3, ATF5, ATOH7, ATP6V0D2, ATXN3, B3GALT1, B4GALT5, BAZ1A, BHLHA15, BLOC1S2, BMAL2, BPIFB2, BPTF, BRD3, BRPF3, BRSK2, BSND, BUD31, C1D, C1QTNF3, CABP5, CACUL1, CALCR, CAND2,
CAPS2, CARD10, CBR4, CC2D2A, CCDC125, CCDC138, CCDC27, CCDC33, CCDC51, CCDC82, CCDC90B, CCL25, CCNK, CCNY, CCPG1, CCR9, CCT6B, CD101, CD226, CD36, CDC14B, CDC42SE1, CDH11, CDH13, CDH24,
CDH8, CDHR2, CDK14, CDK5RAP1, CDKL1, CEACAM18, CELA2A, CELF3, CEP120, CEP44, CEP57, CEP72, CGREF1, CHAC2, CHAD, CHL1, CHRDL1, CHRM4, CHRM5, CHURC1, CLDN8, CLRN1, CNPY1, CNTF, CNTN2,
CNTN3, COCH, COG5, COL4A3, COL6A5, CPA2, CPA4, CRABP1, CRIM1, CRYGA, CRYGC, CST11, CTBP1, CTNND1, CTSC, CXCL11, CXCL12, CYB5R4, CYP51A1, CYSLTR2, DAND5, DAPK2, DCAF10, DCK, DCLK1,
DCLRE1A, DCTN6, DDB1, DDR1, DDX47, DDX59, DEFB1, DEFB122, DEFB128, DENR, DFFB, DGAT2L6, DHRS7C, DHX40, DHX9, DICER1, DNAAF10, DNAJA1, DNAJB7, DNASE1, DONSON, DPF1, DPPA4, DPYD, DRAXIN,
DRC9, DSCAML1, DSE, DSTN, DTL, DYNC2LI1, EAF1, EEA1, EHMT1, EIF4E1B, EIF5, ELF3, ELFN1, ENAM, ENOX2, ENPEP, EPHB1, EPS15L1, ERCC2, ERCC6, ERICH5, EVA1C, EXOC6B, F11, F8,
FABP9, FADS6, FAIM2, FAM124B, FAM135A, FAM151B, FAM171A1, FAM3B, FANCA, FANCL, FAT4, FBXL20, FBXO45, FGF17, FGF8, FGFBP3, FGFR1, FIBCD1, FKBP3, FMR1NB, FOLH1, FOXD3, FOXI1, FOXO6, FRMPD1,
FRRS1L, FSHR, FSTL1, FSTL4, FSTL5, FTO, FUBP3, FUT4, FYN, FZD10, GABRA2, GABRP, GALNTL5, GALP, GALR1, GAST, GBP7, GFRAL, GGPS1, GID4, GLB1L3, GLRA4, GLUD1, GNAS, GORAB,
GPR132, GPR141, GPR15, GPR27, GPR4, GPR50, GPRC5C, GRAMD1C, GRB14, GRIK1, GRK4, GRM7, GTF2A1, GTF2I, GUCY1A2, GUCY2C, HACL1, HARS1, HAS2, HDAC2, HDHD2, HECTD1, HECW1, HECW2, HEPH,
HES3, HGF, HIF1AN, HK1, HLTF, HMCN1, HMGA2, HMGCR, HNF4G, HOMEZ, HOPX, HOXA4, HOXD12, HOXD13, HS6ST2, HSD17B6, HSDL1, HSDL2, HSF1, HSF5, HSPA8, HTATSF1, HYAL4, HYLS1, IBSP,
IDO1, IFNA1, IFNA2, IFNG, IFT52, IFT54, IGF1R, IGFLR1, IKZF1, IL17B, IL17D, IL1RAP, IMPG1, IMPG2, ING3, INHBE, INPP5A, INSR, IQCF1, IRAK4, IRF2BPL, IRGC, IRX6, ISX, JPH4,
KATNAL2, KATNBL1, KCNA4, KCNC4, KCNG3, KCNIP1, KCNJ4, KCNJ5, KCNMB2, KCNN1, KCNN2, KCTD14, KCTD19, KHSRP, KIF14, KIR3DL1, KLF10, KLF11, KLF17, KLHDC8A, KLHL1, KNG1, KRT16, KRT32, KRT36,
KRT9, KRTAP19-3, LAMP3, LAMTOR3, LAX1, LCORL, LDB3, LDLR, LDLRAP1, LEF1, LHB, LHCGR, LHX9, LIMA1, LINGO3, LMCD1, LMTK3, LPIN1, LRPPRC, LRR1, LRRC2, LRRC4B, LRRC63, LRRC69, LRRC9,
LRRIQ4, LTA, LUC7L3, LYPD5, LZTFL1, MAGEA5P, MAGEB2, MAGEL2, MAN1A2, MAP2K6, MAP3K13, MAP3K2, MAP6D1, MAPK12, MAPK4, MBD6, MBOAT2, MCHR1, MECOM, MED1, MED10, MED13, MED30, MEOX2, METTL15,
MIEF1, MIMS1, MIPOL1, MITD1, MITF, MIXL1, MKRN3, MLKL, MMP16, MOB4, MORN3, MOSPD1, MOV10, MPC2, MPDZ, MPHOSPH10, MSI1, MSRA, MSX2, MTFMT, MTHFD2L, MTMR11, MTRR, MUC5B, MYH8,
MYL1, MYLK2, MYNN, MYO1F, MYZAP, NABP1, NCOA7, NDUFB3, NFAT5, NFATC1, NHLH1, NINJ2, NKX2-4, NKX2-6, NLRP5, NOG, NOL11, NPY5R, NR2F6, NR4A1, NSDHL, NT5C2, NTRK3, NUFIP1, NUP188,
NUP35, NUP54, OMG, ONECUT1, OPA1, OPALIN, OPN4, OR4M1, ORC2, OSBP, OSBPL11, OSBPL8, OTUD4, OXTR, PALM, PALMD, PANX2, PAQR9, PARD3, PARD3B, PARP11, PAX8, PBX3, PCDH11X, PCDH17,
PCDHA1, PCDHA11, PCDHA2, PCDHGA3, PCF11, PCK1, PCM1, PCSK5, PDE1C, PDE3A, PDHB, PEDS1, PEG10, PFKFB1, PHF6, PHKB, PI4KA, PIP5KL1, PIPOX, PISD, PIWIL1, PKNOX2, PLAC8L1, PLEKHM1, PLIN4,
PNLIPRP2, POF1B, POLQ, PPIL4, PPIP5K2, PPP1CB, PPP1R21, PPP1R36, PPP4R4, PROM1, PROSER1, PRPSAP2, PRR13, PRR33, PRRX2, PSMA6, PSMA8, PSME4, PTGER4, PTPN22, PTPN3, PTPRF, PTPRR, PTS, PTX4,
PUS7, PYURF, PZP, RAB18, RAI2, RALB, RALBP1, RAP1B, RAP1GAP2, RASAL2, RASGEF1A, RASGEF1C, RASGRP1, RASL11A, RASSF6, RASSF9, RBL1, RBMS2, RBMX2, RBPJL, REG3A, REG4, REST, RGL1, RIN1,
RIPK1, RIT1, RLN3, RMDN1, RMDN2, RMND5A, RNF128, RNF141, RNF170, RNF216, ROBO4, RPAIN, RPGR, RPP25, RPS6, RRM2B, RSPH6A, RUNX2, RWDD3, S100B, SAMD15, SAMD3, SASH1, SCAF4, SCRT1,
SCUBE2, SCX, SDCBP, SDK2, SDR9C7, SEC14L3, SEC22A, SEC23IP, SEC24D, SEMA4F, SEPHS1, SEPSECS, SERPINE1, SERPINE3, SETD4, SGIP1, SH3BGR, SHC3, SIDT1, SIRAL1, SIX3, SIX6, SKAP1, SKAP2, SLC10A2,
SLC18A1, SLC25A40, SLC25A41, SLC2A10, SLC2A8, SLC2A9, SLC30A8, SLC35D2, SLC35E3, SLC39A14, SLC39A5, SLC48A1, SLC67A1, SLC7A11, SLC7A13, SLC8A3, SLFN12, SLX4IP, SMAD7, SMOC1, SNRPB2, SNX22, SNX24, SNX27, SNX4,
SOX11, SPACA7, SPAG11A, SPATA21, SPATS2, SPCS1, SPECC1L, SPRR2F, SPTA1, SRSF7, STEAP1, STIM2, STRIP2, SUN3, SYN3, SYNE2, SYNGR4, SYT7, SYT9, SYTL1, TAAR9, TAB3, TACR3, TADA1, TAF1,
TARDBP, TBX1, TBX22, TCF3, TCF4, TDP2, TEX28, TEX36, THAP2, THEMIS, TIMM23, TKTL1, TLK2, TLX1, TMA16, TMEFF2, TMEM123, TMEM126B, TMEM218, TMEM263, TMEM41B, TMEM52, TMEM74B, TMPO, TMPRSS12,
TNFRSF11B, TNFRSF8, TNPO3, TNRC18, TNXB, TPGS2, TPK1, TRAPPC13, TRAPPC4, TRIM32, TRIM43, TRIM44, TRIM6, TRIP11, TRNT1, TRPC3, TRUB2, TSIX, TSLIG3B, TSLP, TSTD3P, TTC34, TUBGCP5, TVP23A, TYW3,
UBA6, UBE2D3, UBE2G2, UBE2J2, UBE2V2, UBE3B, UBR3, UCN3, UFSP2, UGP2, UHRF2, UNC80, UPK2, UQCRH, USF2, USH2A, USP2, USP37, USP46, USP47, UTP14A, VDAC3, VDR, VEGFA, VGLL2,
VLDLR, VPS4A, VSIG4, VSTM2A, WAC, WBP1L, WDR38, WDR41, WDR64, WNT16, WRNIP1, XIRP1, YAF2, YBX2, YPEL4, YTHDC1, YY1, ZAP70, ZBTB11, ZBTB33, ZBTB37, ZBTB44, ZBTB5, ZC2HC1B, ZC3H13,
ZCCHC9, ZDHHC20, ZDHHC21, ZDHHC6, ZFHX2, ZHX1, ZMPSTE24, ZMYM1, ZMYND8, ZNF292, ZRANB2, ZRSR2
